Pathway: Folate Malabsorption, Hereditary
Species: Homo sapiens
Database: PathWhiz, Enrichment Map gene sets
Identifier: PW000701

Genes (12):
- ALDH1L1 (aldehyde dehydrogenase 1 family member L1)
- DHFR (dihydrofolate reductase)
- FPGS (folylpolyglutamate synthase)
- FTCD (formimidoyltransferase cyclodeaminase)
- GGH (gamma-glutamyl hydrolase)
- MTFMT (mitochondrial methionyl-tRNA formyltransferase)
- MTHFD1 (methylenetetrahydrofolate dehydrogenase, cyclohydrolase and formyltetrahydrofolate synthetase 1)
- MTHFD1L (methylenetetrahydrofolate dehydrogenase (NADP+ dependent) 1 like)
- MTHFD2 (methylenetetrahydrofolate dehydrogenase (NADP+ dependent) 2, methenyltetrahydrofolate cyclohydrolase)
- MTHFR (methylenetetrahydrofolate reductase)
- MTHFS (methenyltetrahydrofolate synthetase)
- SLC46A1 (solute carrier family 46 member 1)
